Organism: Drosophila melanogaster
Source: Gene Ontology annotations
Aspect: molecular function
Evidence codes: IDA direct assay

Genes annotated directly (1):
- PlexA (Plexin A): enables, IDA PMID:24284209

Further genes annotated to more specific terms (2):
- Frq2 (Frequenin 2)
- Frq1 (Frequenin 1)

GO term: guanylate cyclase activator activity
Binds to and increases the activity of guanylate cyclase.
Identifier: GO:0030250
Parent terms: is a cyclase activator activity; is a guanylate cyclase regulator activity
Child terms with annotated genes: calcium sensitive guanylate cyclase activator activity (2)
